Gene set: mesangium
Species: Homo sapiens
Database: Harmonizome dataset TISSUES Curated Tissue Protein Expression Evidence Scores
Description: The thin membrane that helps support the capillary loops in a renal glomerulus. (BRENDA Tissue and Enzyme Source Ontology, BTO_0002494)
Set type: tissue
Association: protein-tissue associations by integrating evidence from manual literature curation
Measurement: association by literature curation

Genes (23):
PEAK1, C1orf198, SERPINB7, ARHGEF10L, DIAPH3, TRIM46, PLAU, OSTC, ATP6AP2, AQP1, ARHGAP5, SLC30A4, ELAPOR2, XRN1, WNT5A, WDR81, SLC16A4, SLCO3A1, ZFHX4, PGM1, DOCK7, P2RX5, NAA60
